Relations of Homo sapiens STK38L in curated interaction databases, through Pathway Commons

STK38L interacts with AIMP1 (IntAct) [PMID 30108113]; ARRB1 (IntAct/BioGRID) [PMID 17620599]; ATP5F1C (IntAct) [PMID 30108113]; BAP1 (BioGRID) [PMID 35446349]; BCR (IntAct) [PMID 30108113]; CALM1 (IntAct) [PMID 30108113]; CALM2 (IntAct) [PMID 30108113]; CALM3 (IntAct) [PMID 30108113]; CALU (IntAct) [PMID 30108113]; CC2D1A (IntAct) [PMID 30108113]; CCDC187 (IntAct) [PMID 30108113]; CCDC86 (IntAct) [PMID 30108113]; CD2AP (IntAct) [PMID 30108113]; CDC37 (IntAct/BioGRID) [PMID 24366813, 25036637, 30108113]; CDCA5 (BioGRID) [PMID 31010829]; CEP97 (IntAct) [PMID 30108113]; CIC (BioGRID) [PMID 29844126]; CLIC1 (IntAct) [PMID 30108113]; CLTA (IntAct) [PMID 30108113]; CMBL (BioGRID) [PMID 24981860]; CNBP (IntAct) [PMID 30108113]; CNOT2 (IntAct) [PMID 30108113]; CNOT3 (IntAct) [PMID 30108113]; CTBP1 (IntAct) [PMID 31041561]; CTTN (IntAct) [PMID 30108113].
STK38L interacts with CYCS (BioGRID) [PMID 35831314]; CYLD (BioGRID) [PMID 27591049]; DDX3Y (BioGRID) [PMID 33961781]; DDX4 (IntAct) [PMID 30108113]; DNAJC9 (IntAct) [PMID 30108113]; DOK2 (IntAct/BioGRID) [PMID 31980649]; DPCD (IntAct) [PMID 30108113]; DSG1 (BioGRID) [PMID 24981860]; EDC3 (IntAct) [PMID 30108113]; EIF2S1 (IntAct) [PMID 30108113]; EIF2S2 (IntAct) [PMID 30108113]; EIF2S3 (IntAct) [PMID 30108113]; EIF3D (IntAct) [PMID 30108113]; EIF4A3 (BioGRID) [PMID 23084401]; EPRS1 (IntAct) [PMID 30108113]; FAM13A (IntAct) [PMID 30108113]; FAM177A1 (IntAct) [PMID 30108113]; FARS2 (BioGRID) [PMID 35831314]; FBXO6 (BioGRID) [PMID 22268729]; FMO2 (BioGRID) [PMID 33961781]; GCC2 (IntAct) [PMID 30108113]; GRN (IntAct) [PMID 30108113]; GTSE1 (IntAct) [PMID 30108113]; H3C1 (BioGRID) [PMID 26527279]; H3C10 (BioGRID) [PMID 26527279].
STK38L interacts with H3C11 (BioGRID) [PMID 26527279]; H3C12 (BioGRID) [PMID 26527279]; H3C2 (BioGRID) [PMID 26527279]; H3C3 (BioGRID) [PMID 26527279]; H3C4 (BioGRID) [PMID 26527279]; H3C6 (BioGRID) [PMID 26527279]; H3C7 (BioGRID) [PMID 26527279]; H3C8 (BioGRID) [PMID 26527279]; HEXIM1 (BioGRID) [PMID 29845934]; HEY1 (BioGRID) [PMID 27129302]; HNRNPL (BioGRID) [PMID 28611215]; HSP90AA1 (BioGRID) [PMID 22939624]; HSP90AB1 (IntAct) [PMID 22939624]; HSPA1A (IntAct) [PMID 30108113]; HSPA1B (IntAct) [PMID 30108113]; HUWE1 (IntAct) [PMID 30108113]; IGF2BP2 (IntAct) [PMID 30108113]; IPO11 (IntAct) [PMID 30108113]; KARS1 (IntAct) [PMID 30108113]; KIF2A (IntAct) [PMID 30108113]; KPNA1 (IntAct) [PMID 30108113]; KRT31 (IntAct/BioGRID) [PMID 17353931]; LAMTOR5 (BioGRID) [PMID 33961781]; LANCL1 (IntAct) [PMID 30108113]; LIMCH1 (BioGRID) [PMID 33961781].
STK38L interacts with LONP1 (IntAct) [PMID 30108113]; LRRFIP1 (IntAct) [PMID 30108113]; LUZP4 (BioGRID) [PMID 25662211]; LYN (BioGRID) [PMID 33961781]; MAGOH (BioGRID) [PMID 23084401]; MAP1A (IntAct) [PMID 30108113]; MAP3K2 (BioGRID) [PMID 30504095]; MAPT (IntAct) [PMID 35063084]; MAST4 (IntAct) [PMID 30108113]; MOB1A (IntAct/BioGRID) [PMID 15197186, 17353931, 24255178, 24366813, 25852190, 28514442 and 4 more]; MOB1B (IntAct/BioGRID) [PMID 15067004, 24255178, 24366813, 28514442, 30108113, 33961781 and 2 more]; MOB2 (IntAct/BioGRID) [PMID 15067004, 20624913, 24366813, 24981860, 25852190, 28514442 and 6 more]; MRTFB (IntAct) [PMID 30108113]; MSN (IntAct) [PMID 30108113]; MTHFD1L (IntAct) [PMID 30108113]; MYH9 (BioGRID) [PMID 24981860]; MYO7A (IntAct) [PMID 30108113]; NAP1L5 (BioGRID) [PMID 24981860]; NDUFS3 (IntAct) [PMID 30108113]; NIPBL (BioGRID) [PMID 31010829]; NTPCR (IntAct) [PMID 30108113]; NUDT19 (IntAct) [PMID 30108113]; NUP88 (IntAct) [PMID 30108113]; PAGE4 (BioGRID) [PMID 32698014]; PAN2 (BioGRID) [PMID 23398456].
STK38L interacts with PCNT (IntAct) [PMID 30108113]; PDHX (IntAct) [PMID 30108113]; PEX14 (BioGRID) [PMID 35271311]; PFKP (IntAct) [PMID 30108113]; PGRMC1 (IntAct) [PMID 30108113]; PLK4 (IntAct/BioGRID) [PMID 24981860]; PLPBP (BioGRID) [PMID 24981860]; PRKN (BioGRID) [PMID 35256949]; PRMT1 (BioGRID) [PMID 34728620]; PRPH (IntAct/BioGRID) [PMID 28514442, 33961781]; PRSS1 (IntAct/BioGRID) [PMID 24366813]; PSTPIP2 (IntAct) [PMID 30108113]; QPCT (BioGRID) [PMID 24981860]; RC3H1 (BioGRID) [PMID 26170170]; RCN1 (IntAct) [PMID 30108113]; RFX5 (IntAct) [PMID 30108113]; RIGI (BioGRID) [PMID 32513696]; RPA2 (IntAct) [PMID 30108113]; RPA3 (IntAct) [PMID 30108113]; RPAP1 (IntAct) [PMID 30108113]; RTRAF (IntAct) [PMID 30108113]; SAMHD1 (IntAct) [PMID 30108113]; SCO1 (IntAct) [PMID 30108113]; SCO2 (IntAct) [PMID 30108113]; SCYL2 (BioGRID) [PMID 24981860].
STK38L interacts with SEC13 (IntAct) [PMID 30108113]; SEC16A (IntAct) [PMID 30108113]; SEC22B (IntAct) [PMID 30108113]; SENP2 (BioGRID) [PMID 29969578]; SH3GLB2 (IntAct) [PMID 30108113]; SH3PXD2A (IntAct) [PMID 30108113]; SH3PXD2B (IntAct) [PMID 30108113]; SKI (BioGRID) [PMID 25670202]; SLC25A25 (IntAct/BioGRID) [PMID 28514442, 33961781]; SMC1A (IntAct) [PMID 30108113]; SMC2 (IntAct) [PMID 30108113]; SMURF1 (BioGRID) [PMID 23184937, 30504095]; SNAI1 (BioGRID) [PMID 29331416]; SNX27 (BioGRID) [PMID 34315543]; SPIN1 (BioGRID) [PMID 24981860]; STK38 (IntAct/BioGRID) [PMID 24981860, 33961781]; SVIL (IntAct) [PMID 30108113]; SYNRG (IntAct) [PMID 30108113]; TFAM (IntAct) [PMID 30108113]; TNKS1BP1 (IntAct) [PMID 30108113]; TRIM25 (BioGRID) [PMID 29117863]; TRIM27 (BioGRID) [PMID 35670107]; TRIM67 (BioGRID) [PMID 36215168]; TTN (IntAct) [PMID 30108113]; UBE2M (BioGRID) [PMID 28581483].
STK38L interacts with UBE2N (IntAct) [PMID 30108113]; UCKL1 (IntAct) [PMID 30108113]; UFL1 (BioGRID) [PMID 32807901]; ULK1 (BioGRID) [PMID 35670107]; VIRMA (BioGRID) [PMID 29507755]; WASHC2A (IntAct) [PMID 30108113]; WASHC2C (IntAct) [PMID 30108113]; XPO5 (IntAct) [PMID 30108113]; YES1 (BioGRID) [PMID 33961781]; YTHDF2 (IntAct) [PMID 30108113]; YTHDF3 (IntAct) [PMID 30108113]; YWHAB (IntAct/BioGRID) [PMID 15324660]; YWHAE (BioGRID) [PMID 23472066]; ZEB1 (IntAct) [PMID 30108113]; ZKSCAN3 (IntAct) [PMID 30108113]; ZKSCAN8 (IntAct) [PMID 30108113]; ZNF3 (IntAct) [PMID 30108113]; ZNF569 (IntAct) [PMID 30108113]; ZNF598 (BioGRID) [PMID 28685749]; ZNF771 (IntAct) [PMID 30108113]; ZRANB1 (BioGRID) [PMID 35944360].